# negative regulation of amyloid precursor protein biosynthetic process

Organism: Gallus gallus
Source: Gene Ontology annotations
Aspect: biological process
Evidence codes: IBA biological aspect of ancestor; IEA electronic annotation

Any process that stops, prevents, or reduces the frequency, rate or extent of the chemical reactions and pathways resulting in the formation of amyloid precursor protein (APP), the precursor of amyloid-beta.

Genes annotated directly (6):
- ADAM10 (ADAM metallopeptidase domain 10): involved in, IEA
- BACE2 (beta-secretase 2): involved in, IEA
- GDPD5 (glycerophosphodiester phosphodiesterase domain containing 5): involved in, IEA
- ITM2A (integral membrane protein 2A): involved in, IBA
- ITM2B (integral membrane protein 2B): involved in, IBA; IEA
- ITM2C (integral membrane protein 2C): involved in, IBA

Identifier: GO:0042985
Synonyms: down regulation of amyloid precursor protein biosynthetic process; down-regulation of amyloid precursor protein biosynthetic process; downregulation of amyloid precursor protein biosynthetic process; negative regulation of amyloid precursor protein anabolism; negative regulation of amyloid precursor protein biosynthesis; negative regulation of amyloid precursor protein formation
Parent terms: is a negative regulation of glycoprotein biosynthetic process; is a regulation of amyloid precursor protein biosynthetic process
Regulates: negatively regulates amyloid precursor protein biosynthetic process
